regulation of systemic arterial blood pressure by atrial natriuretic peptide
Canis lupus familiaris, Gene Ontology annotations

The regulation of blood pressure mediated by the signaling molecule atrial natriuretic peptide.

Identifier: GO:0003050
Synonyms: blood pressure regulation by atrial natriuretic peptide
Parent terms: is a regulation of systemic arterial blood pressure by hormone
Aspect: biological process
Evidence codes: IEA electronic annotation

Genes annotated directly (1):
- CORIN (corin, serine peptidase): involved in, IEA
